Organism: Homo sapiens
Source: ChEA3 tissue library, colon
Content: genes co-expressed with the factor in samples of this tissue

Co-expressed genes (300):
TYMP, NLRC5, BTN3A1, JAK3, OAS2, EPSTI1, GBP2, HSH2D, DHX58, BTN3A3, IFI16, IRF1, SAMD9L, SP110, WIPF1, TAP1, PARP10, HLA-B, IFIT2, IRF7, SHFL, TRIM22, ITGAL, CD53, LILRB1,
SLA, THEMIS2, STAT5A, GBP5, PARP9, GBP1, IRF9, EVL, CIMAP1B, FYB1, PTK2B, SP140, APOBEC3A, EVI2B, SEMA4D, MLKL, HCLS1, IFIT3, CYTH4, CYBB, RASSF5, ARHGAP9, ITGB2, DOCK2, CLEC2B,
ARHGAP30, PTPN6, ACAP1, LAPTM5, NLRP1, CXCR2P1, MSL3, FMNL1, PARVG, BTK, DOK3, FCGR3A, AKNA, DOCK8, LCP1, IKZF1, MYO1G, GIMAP4, MX1, EVI2A, ARHGDIB, RASAL3, INPP5D, PTPRC, RNF213,
WAS, NTNG2, ARHGAP25, SASH3, RAB24, ARHGEF1, CARD8, APBB1IP, VSIR, CYBC1, CPNE5, POU2F2, SPI1, HLA-E, VAV1, NBEAL2, ADGRE5, HCK, IFI30, DENND3, FGD2, AIM2, SELL, ALOX5, IL2RB,
PRKCB, NAGK, BIN2, IFITM1, PLCB2, ARHGEF6, SNX20, P2RX1, DOK2, TYK2, NCF1, RSAD2, PRKD2, P2RY8, SLAMF6, PSTPIP1, NCF4, PIK3R5, LSP1, HLA-C, CD2, GPSM3, ADCY7, NCF1C, ISG20,
IL16, FES, MOB3A, CSF2RB, RP11-1094M14.8, HK3, IFITM2, CCR2, TMC8, CD40LG, NCF1B, GMFG, ZBP1, TNFAIP2, SBNO2, LILRB2, FGR, CELF2, ITGAX, RCSD1, CD37, CORO1A, CLEC4A, ATG16L2, FCGR1BP,
LAT2, ARAP1, CD180, GIMAP7, FCN1, CD48, TNFRSF1B, PLEKHO2, CCR1, ST8SIA4, STAT5B, SLC15A3, CARD17P, CASP4, PIM2, PIK3CD, MX2, IL17RA, NCKAP1L, ARHGAP45, IFNAR2, CERKL, SEPTIN1, LY96, CD300A,
SMTNL1, GAB3, SAMHD1, ARRB2, CLEC2D, VAMP1, IFI44L, CD300C, PTGES3P1, LCP2, DUSP22, FERMT3, ITGB7, NFAM1, OSCAR, NCF2, SIGLEC1, TAGAP, CD6, MRTFA, FAM78A, GIMAP2, DEF6, DAPP1, ARHGAP4,
CDC42SE1, CORO7, LYN, CCDC88B, IL10RA, SLAMF1, SIGLEC5, RAC2, IL18RAP, APOL3, SMAP2, ADAMTSL4, ETS1, CMPK2, MNDA, CD1D, CBFA2T3, LST1, UBA7, GIT2, NLRC3, TRAF3IP3, LRRK2, LILRA6, ANKRD13D,
RHBDF2, MYO1F, LILRB3, CX3CR1, KCNAB2, CD300E, FFAR2, STX11, PREX1, GLIPR2, DENND4B, IRF2, CLEC7A, RASGRP2, PIK3AP1, CD3D, YPEL3, ENTPD1, IRF5, HRH2, GMIP, RIPOR2, CXorf65, HLA-A, MAN2B1,
LRRC25, LIMD2, CHST2, NRROS, APOL2, UNC13D, SEMA4A, TIGIT, PHF21A, CD28, SH3BP2, PLXNC1, IFIT1, SRGN, CD14, FOLR3, CD4, STK10, TRBC2, MAST3, SPOCK2, CLEC12A, LRCH4, TNK2, TBC1D10C,
RGS14, C16orf54, ABCD2, SIGLEC14, IGSF6, FGD3, HLA-DRB1, TOMM20P2, SLFN11, WDR45, C19orf38, TRBV6-6, LILRA5, UBE2L6, RP11-564A8.8, ADAM8, SH2D3C, GPR171, GAPT, SELPLG, SIPA1, IL4R, STAT6, IPCEF1, PGGHG

Transcription factor: STAT2 (signal transducer and activator of transcription 2)
